GO0043204 perikaryon
Rattus norvegicus, miEAA, miRWalk GO mature

microRNAs (4):
- rno-let-7d-5p
- rno-miR-181a-5p
- rno-miR-290
- rno-miR-92a-3p
